# SP100

Organism: Homo sapiens
Source: miEAA, NPInter precursor

microRNAs (5):
hsa-mir-181d, hsa-mir-196a-2, hsa-mir-206, hsa-mir-6838, hsa-mir-98
